Organism: Homo sapiens
Source: Harmonizome dataset ENCODE Transcription Factor Targets (part 2 of 2)
Set type: transcription factor
Association: target gene-transcription factor associations by binding of transcription factor near transcription start site of gene
Measurement: transcription factor DNA-binding by ChIP-seq

Genes, continued:
MSH3 MSH6 MSL2 MSL3 MSN MSRA MST1 MST1P2 MT2A MTA2 MTAP MTBP MTCH1 MTCH2 MTCP1 MTERF1 MTERF3 MTERF4 MTF1 MTFP1 MTFR1L MTFR2 MTG2 MTHFD1 MTHFD1L
MTHFD2L MTHFR MTHFS MTIF2 MTIF3 MTMR1 MTMR10 MTMR12 MTMR14 MTMR2 MTMR4 MTMR6 MTMR9 MTMR9LP MTNAP1 MTOR MTPN MTR MTRES1 MTRF1L MTRFR MTRR MTTP MTX2 MTX3
MUC1 MUL1 MUM1 MUS81 MUTYH MVB12A MVP MXD1 MXD3 MXRA7 MYADM MYBBP1A MYBL1 MYC MYCBP MYD88 MYG1 MYH7B MYH9 MYL12A MYL12B MYL6B MYNN MYO10 MYO15B
MYO19 MYO1E MYO1G MYO9B MYOF MYORG MYSM1 MZB1 MZT1 N4BP2 N4BP2L2 N4BP3 NAA10 NAA20 NAA35 NAA38 NAA40 NAA50 NAA60 NAB2 NABP2 NACA NACC1 NADK NADK2
NAGK NAGLU NAGPA NAIF1 NANP NANS NAP1L1 NAPA NAPEPLD NAPG NARF NARS1 NASP NAT10 NAT9 NAXD NAXE NBN NBPF15 NBR1 NBR2 NCAPD2 NCAPD3 NCAPG NCAPH2
NCBP1 NCBP2 NCBP3 NCDN NCEH1 NCKAP5L NCLN NCOA2 NCOA3 NCOA4 NCOA7 NCOR1 NCR3LG1 NCSTN NDC1 NDE1 NDFIP2 NDOR1 NDRG1 NDST2 NDUFA1 NDUFA12 NDUFA13 NDUFA2 NDUFAB1
NDUFAF1 NDUFAF3 NDUFAF4 NDUFAF5 NDUFAF7 NDUFAF8 NDUFB11 NDUFB3 NDUFB5 NDUFB6 NDUFB7 NDUFB9 NDUFC2 NDUFC2-KCTD14 NDUFS1 NDUFS3 NDUFS4 NDUFS5 NDUFS7 NEAT1 NECAP2 NEDD1 NEDD4 NEDD8 NEDD8-MDP1
NEK11 NEK2 NEK3 NEK4 NEK7 NEK8 NEK9 NELFB NEMF NEMP1 NEMP2 NEURL2 NF1 NFAT5 NFATC2IP NFE2L1 NFIA NFKB2 NFKBIB NFKBID NFKBIE NFKBIL1 NFS1 NFX1 NFYA
NGDN NGLY1 NGRN NHLRC2 NHLRC3 NIBAN2 NICN1 NIF3L1 NIFK NINL NIP7 NIPA1 NIPA2 NIPBL NIT1 NKAP NKAPD1 NKIRAS1 NKIRAS2 NKTR NKX2-5 NMD3 NME1 NME1-NME2 NME2
NME3 NME6 NME7 NMI NMNAT1 NMRAL1 NMS NMT1 NNT NOA1 NOAZFP NOB1 NOC2L NOC3L NOCT NOL10 NOL11 NOL12 NOL6 NOL7 NOL8 NOLC1 NOM1 NONO NOP10
NOP14-AS1 NOP16 NOP2 NOP56 NOP58 NOP9 NOSIP NOTCH1 NOXA1 NPAS2 NPAT NPC1 NPHP3 NPHP3-ACAD11 NPHP3-AS1 NPL NPLOC4 NPM1 NPM3 NPRL2 NQO1 NQO2 NR1D1 NR1H2 NR1H3
NR2C1 NR2C2 NR2C2AP NR2F1 NR2F6 NR4A2 NR4A3 NR6A1 NRAS NRBF2 NRBP1 NRDC NRM NSA2 NSD3 NSL1 NSMCE1 NSMCE2 NSRP1 NSUN2 NSUN3 NSUN4 NSUN5 NSUN6 NT5C
NT5C2 NT5DC1 NT5DC2 NT5DC3 NTAQ1 NTHL1 NTMT1 NTPCR NUBP1 NUBP2 NUCLEOLIN NUDC NUDCD1 NUDCD3 NUDT1 NUDT12 NUDT13 NUDT15 NUDT19 NUDT2 NUDT21 NUDT22 NUDT4 NUDT4B NUDT5
NUDT7 NUDT8 NUF2 NUMA1 NUP107 NUP153 NUP155 NUP160 NUP214 NUP35 NUP37 NUP42 NUP43 NUP50 NUP54 NUP58 NUP85 NUP88 NUP98 NUTF2 NVL NXF1 NXT1 NXT2 OARD1
OAZ3 OCEL1 OCIAD1 ODAD1 ODAD3 ODAD4 ODC1 ODF2 ODR4 OFD1 OGDH OGFOD1 OGFOD2 OGG1 OGT OLMALINC OMA1 OPA1 OPA3 OPHN1 OPN3 OPRL1 ORAI1 ORAI3 ORC1
ORC2 ORC3 ORC4 ORC5 OS9 OSBP OSBPL10 OSBPL2 OSER1 OSGEP OSGEPL1 OSGIN1 OSGIN2 OSMR OST4 OSTC OSTM1 OTUB1 OTUD5 OTUD6B OTUD7B OTULIN OTULINL OVCA2 OXA1L
OXLD1 OXNAD1 OXR1 OXSM P2RX6 P3H1 P3H4 P4HA1 P4HB PA2G4 PAAF1 PABPC1 PACSIN2 PAF1 PAFAH1B2 PAFAH2 PAGR1 PAIP1 PAIP2 PAK1 PAK1IP1 PAK4 PALB2 PALMD PAN2
PAN3 PAN3-AS1 PANK1 PANK2 PANK3 PANX1 PAPOLA PAQR4 PARD6A PARD6B PARK7 PARL PARN PARP1 PARP11 PARP16 PARP2 PARP3 PARP4 PARP9 PARPBP PARS2 PARVA PASK PATJ
PAWR PAXBP1 PAXBP1-AS1 PAXIP1 PAXX PBLD PC PCBP1 PCBP1-AS1 PCBP2 PCCA PCDH1 PCDH9 PCED1A PCF11 PCGF1 PCGF2 PCID2 PCIF1 PCK2 PCM1 PCNP PCNX2 PCNX3 PCNX4
PCOTH PCSK7 PCTP PCYT1A PCYT2 PDAP1 PDCD10 PDCD11 PDCD2 PDCD4 PDCD6 PDCD6IP PDCD7 PDCL PDCL3 PDE12 PDE3A PDF PDIA4 PDIA6 PDK1 PDLIM5 PDRG1 PDSS1 PDZD11
PDZD7 PEA15 PEAK1 PEF1 PEMT PER1 PER2 PERP PET100 PET117 PEX1 PEX12 PEX13 PEX16 PEX2 PEX26 PEX3 PEX39 PEX6 PEX7 PFDN2 PFDN5 PFKFB2 PFKFB3 PFKFB4
PFKM PFN1 PGAP2 PGAP3 PGBD4 PGGT1B PGK1 PGM2 PGM3 PGP PGPEP1 PGRMC2 PGS1 PHACTR4 PHAX PHB2 PHC3 PHF10 PHF12 PHF14 PHF20L1 PHF23 PHF5A PHF8 PHKA2
PHKB PHKG2 PHLDA1 PHLDA2 PHLDA3 PHOSPHO2 PHOSPHO2-KLHL23 PHRF1 PHTF2 PI4KA PI4KB PIBF1 PICALM PICK1 PICSAR PIERCE1 PIGA PIGB PIGC PIGF PIGG PIGH PIGL PIGM PIGN
PIGO PIGS PIGT PIGU PIGV PIGW PIGX PIGY PIH1D1 PIH1D2 PIK3C3 PIK3CA PIK3R2 PIKFYVE PILRB PIM2 PIM3 PIN4 PIP4K2B PIP4K2C PISD PITPNB PITPNM1 PJA2 PJVK
PKD2 PKIB PKM PKN1 PKNOX1 PKP2 PLA2G12A PLA2G15 PLAA PLCB3 PLD1 PLD3 PLEK2 PLEKHA3 PLEKHA8 PLEKHA8P1 PLEKHB2 PLEKHG2 PLEKHH3 PLEKHJ1 PLEKHM3 PLGRKT PLK4 PLOD1 PLOD2
PLOD3 PLP2 PLPBP PLPP6 PLRG1 PLS1 PLS3 PLSCR1 PLTP PLXNA2 PLXNB1 PLXNB2 PMEL PMEPA1 PMM1 PMM2 PMPCA PMPCB PMS2 PMS2P1 PMS2P3 PMS2P5 PMVK PNISR PNKD
PNKP PNN PNO1 PNPLA2 PNPLA4 PNPLA8 PNRC2 POC1A POC5 PODNL1 POFUT2 POFUT3 POFUT4 POGK POGLUT1 POGLUT2 POGZ POLA1 POLA2 POLD4 POLDIP2 POLDIP3 POLE3 POLE4 POLG
POLG2 POLI POLL POLQ POLR1A POLR1B POLR1C POLR1E POLR1F POLR1G POLR2A POLR2B POLR2C POLR2D POLR2E POLR2G POLR2H POLR2K POLR2L POLR2M POLR3A POLR3B POLR3C POLR3D POLR3E
POLR3F POLR3GL POLR3H POLRMT POM121 POM121C POMP POMT2 POP4 POP5 POP7 POT1 POU2F1 PPAN PPAN-P2RY11 PPARD PPCS PPFIA3 PPHLN1 PPIA PPIB PPID PPIEL PPIG PPIH
PPIL1 PPIL2 PPIL3 PPIL4 PPM1B PPM1D PPM1G PPM1H PPME1 PPOX PPP1CA PPP1R12A PPP1R12C PPP1R14B PPP1R15A PPP1R15B PPP1R2 PPP1R21 PPP1R26 PPP1R27 PPP1R35 PPP1R36 PPP1R37 PPP1R3E PPP1R7
PPP1R9B PPP2CB PPP2R1A PPP2R3C PPP2R5A PPP2R5E PPP3R1 PPP4C PPP4R1L PPP4R3A PPP4R3B PPP6C PPP6R1 PPP6R3 PPTC7 PPWD1 PQBP1 PRADC1 PRAF2 PRAME PRCC PRCP PRDM10 PRDM10-DT PRDM4
PRDX1 PRDX3 PRDX5 PRDX6 PRECSIT PRELID1 PRELID3B PREPL PRH1-PRR4 PRIM2 PRKAA1 PRKAB1 PRKACB PRKAG1 PRKAR1A PRKAR1B PRKAR2A PRKCI PRKCSH PRKDC PRKRA PRMT1 PRMT2IP PRMT3 PRMT9
PROCR PRORP PROSER1 PROSER3 PRP4K PRPF18 PRPF19 PRPF3 PRPF31 PRPF38A PRPF38B PRPF4 PRPF6 PRPSAP1 PRR11 PRR12 PRR13 PRR14 PRR14L PRRC2C PRRG1 PRRG2 PRSS27 PRUNE1 PSCA
PSD PSD3 PSEN1 PSEN2 PSENEN PSMA3-AS1 PSMA5 PSMA6 PSMB1 PSMB10 PSMB3 PSMB4 PSMB5 PSMB7 PSMC1 PSMC2 PSMC3 PSMC3IP PSMC4 PSMC5 PSMC6 PSMD10 PSMD11 PSMD12 PSMD13
PSMD14 PSMD2 PSMD3 PSMD4 PSMD6 PSMD7 PSMD8 PSMD9 PSME3 PSME3IP1 PSME4 PSMG3 PSPH PSRC1 PTBP1 PTBP3 PTCD1 PTCD3 PTDSS1 PTEN PTER PTGES PTGES2 PTGFRN PTGR2
PTGS2 PTK2 PTK2B PTK6 PTP4A1 PTP4A2 PTPN1 PTPN11 PTPN12 PTPN2 PTPN23 PTPN6 PTPRB PTRH1 PTRH2 PTRHD1 PTS PTTG1IP PUDP PUF60 PUM3 PURB PUS1 PUS10 PUSL1
PWP1 PXT1 PYCR2 PYCR3 PYGL PYGO2 PYM1 PYROXD1 QARS QNG1 QPCTL QRICH1 QSER1 QTRT2 R3HCC1L RAB11A RAB11B RAB11FIP1 RAB11FIP2 RAB14 RAB18 RAB1B RAB20 RAB22A RAB24
RAB27A RAB2B RAB3GAP2 RAB40C RAB43 RAB4A RAB4B RAB4B-EGLN2 RAB5A RAB5B RAB5C RAB5IF RAB7A RAB8A RABEP2 RABEPK RABGAP1L RABGEF1 RABGGTA RABGGTB RABIF RABL2A RABL6 RAC1 RACGAP1
RAD1 RAD17 RAD18 RAD23A RAD23B RAD50 RAD51 RAD51AP1 RAD51AP2 RAD51C RAD51D RAD51L3-RFFL RAD52 RAD54L2 RAD9B RAE1 RAET1K RALA RALB RALGAPB RALY RAMAC RANBP1 RANGAP1 RANGRF
RAP2A RAP2B RAP2C RAPGEF3 RAPGEF6 RAPH1 RARRES1 RARS1 RARS2 RASA2 RASAL2 RASSF1 RASSF8 RAVER1 RB1 RB1CC1 RBAK RBAK-RBAKDN RBBP4 RBBP5 RBBP7 RBCK1 RBIS RBL1 RBL2
RBM10 RBM12 RBM12B RBM12B-AS1 RBM15 RBM18 RBM19 RBM22 RBM25 RBM26 RBM26-AS1 RBM28 RBM3 RBM34 RBM39 RBM42 RBM45 RBM48 RBM4B RBM6 RBM7 RBM8A RBMX2 RBMXL1 RBSN
RCAN1 RCC1 RCC1L RCCD1 RCE1 RCHY1 RCOR3 RDH10 RDH13 RECQL RECQL5 REEP3 RELA RELCH REPS1 RER1 RETREG2 RETREG3 REV1 REX1BD REXO1 REXO4 RFC1 RFC2 RFC3
RFC4 RFC5 RFESD RFNG RFWD3 RFX1 RFX3 RFXANK RGL1 RGL2 RGP1 RGS19 RGS2 RGS5 RHBDD3 RHEBL1 RHOA RHOBTB2 RHOC RHOF RHOT2 RHPN1 RHPN1-AS1 RIBC1 RIC1
RIC8A RIC8B RICTOR RIF1 RIMKLB RIMOC1 RIN1 RINT1 RIOK1 RIOK2 RIOK3 RIPK2 RIT1 RLIM RMC1 RMDN1 RMDN3 RMI2 RMND1 RMND5B RMP64 RMRP RNASE4 RNASEH1 RNASEH2A
RNASEH2B RNASEH2C RNASEK RNASEK-C17orf49 RNASEL RNF113A RNF115 RNF121 RNF123 RNF13 RNF135 RNF138 RNF139 RNF151 RNF167 RNF168 RNF181 RNF185 RNF19A RNF19B RNF20 RNF207 RNF214 RNF216 RNF216P1
RNF220 RNF224 RNF25 RNF34 RNF39 RNF4 RNF40 RNF41 RNF6 RNF7 RNFT2 RNGTT RNH1 RNMT RNPEP RNPS1 RNU11 RNU12 RNU4ATAC RNU6ATAC RO60 ROCK1P1 ROCK2 ROMO1 RP2
RP9P RPA2 RPAIN RPAP1 RPE RPF1 RPF2 RPGR RPGRIP1L RPIA RPL10 RPL10A RPL11 RPL12 RPL13 RPL13A RPL13AP5 RPL14 RPL15 RPL18 RPL18A RPL19 RPL21 RPL21P28 RPL22L1
RPL23 RPL23A RPL23AP53 RPL23AP7 RPL24 RPL26 RPL26L1 RPL27 RPL27A RPL28 RPL29 RPL3 RPL30 RPL31 RPL32 RPL32P3 RPL34 RPL35 RPL35A RPL36A RPL36A-HNRNPH2 RPL36AL RPL37 RPL37A RPL38
RPL39 RPL39L RPL4 RPL41 RPL5 RPL6 RPL7 RPL7A RPL7L1 RPL9 RPLP0 RPLP1 RPLP2 RPN2 RPP14 RPP25 RPPH1 RPRD1B RPS10 RPS10-NUDT3 RPS11 RPS12 RPS13 RPS14 RPS15
RPS16 RPS19 RPS19BP1 RPS2 RPS20 RPS21 RPS23 RPS24 RPS25 RPS26 RPS27 RPS27A RPS27L RPS3 RPS3A RPS4X RPS5 RPS6 RPS6KA1 RPS6KA3 RPS6KB2 RPS6KC1 RPS7 RPS8 RPSA
RPUSD2 RRAGA RRAGB RRAS RRM1 RRM2B RRN3 RRP12 RRP15 RRP8 RRP9 RRS1 RSAD1 RSBN1 RSL1D1 RSL24D1 RSPH1 RSPH3 RSPRY1 RSRC2 RSRP1 RSU1 RTEL1 RTEL1-TNFRSF6B RTF2
RTKN RTL8A RTL8C RTN4 RTRAF RTTN RUBCN RUNDC1 RUSC1-AS1 RUSC2 RUSF1 RUVBL1 RUVBL2 RWDD1 RWDD2A RWDD2B RXFP4 RXYLT1 S100A10 S100A11 S100A13 S100A14 S100A2 S100A6 S100PBP
SAAL1 SACK1A SACK1E SACK1G SACK1H SACM1L SAFB SAFB2 SAMD1 SAMD10 SAMD15 SAP130 SAP18 SAP30BP SAPCD2 SAR1A SAR1B SARS1 SARS2 SART1 SART3 SASS6 SAT1 SAV1 SAXO2
SAYSD1 SBDSP1 SBF2 SBK1 SBNO2 SCAF1 SCAF11 SCAMP1 SCAMP2 SCAMP3 SCAMP4 SCAND1 SCAND2P SCAND3 SCARNA13 SCARNA16 SCARNA17 SCARNA2 SCFD1 SCFD2 SCLT1 SCLY SCMH1 SCML1 SCNM1
SCO1 SCRN3 SCYL3 SDAD1 SDCCAG8 SDE2 SDF2 SDF4 SDHAF1 SDHAF2 SDHAF3 SDHB SDHC SDHD SDR16C5 SDR39U1 SDSL SEC11A SEC13 SEC14L1 SEC14L5 SEC16A SEC22A SEC22B SEC22C
SEC23A SEC23B SEC23IP SEC24A SEC24C SEC31A SEC61B SEC61G SECISBP2 SECISBP2L SEH1L SEL1L SELENOH SELENOK SELENOS SELENOT SEMA3B SEMA4B SENP1 SENP2 SENP5 SENP7 SEPHS1 SEPHS2 SEPTIN10
SEPTIN7 SERBP1 SERGEF SERINC1 SERINC3 SERINC4 SERP1 SERPINB1 SERPINB5 SERPINB8 SERPINE1 SERPINH1 SERPINI1 SERTAD1 SERTAD3 SESN2 SETD2 SETD3 SETD4 SETD5 SETD6 SETD7 SETD9 SETDB1 SETX
SEZ6L2 SF1 SF3A1 SF3A2 SF3A3 SF3B1 SF3B2 SF3B3 SF3B4 SF3B5 SF3B6 SFI1 SFN SFR1 SFSWAP SFT2D1 SFT2D2 SFT2D3 SFXN1 SFXN3 SFXN5 SGMS1 SGO1 SGO2 SGPL1
SGPP1 SGSH SGSM2 SGTA SH2B1 SH2D3A SH3GLB2 SH3YL1 SHARPIN SHC1 SHF SHKBP1 SHMT2 SHOC2 SHPK SHQ1 SHTN1 SIAH2 SIGMAR1 SIK2 SIKE1 SIM2 SIN3A SIPA1 SIRAL2
SIRT2 SIRT3 SIRT5 SIRT6 SIRT7 SIX5 SKA1 SKA2 SKAP2 SKIC3 SKIC8 SKP2 SLAIN2 SLBP SLC11A2 SLC15A4 SLC16A1 SLC16A13 SLC16A3 SLC16A5 SLC16A6 SLC19A2 SLC20A1 SLC20A2 SLC22A3
SLC22A4 SLC25A11 SLC25A14 SLC25A15 SLC25A16 SLC25A19 SLC25A20 SLC25A24 SLC25A25 SLC25A28 SLC25A3 SLC25A32 SLC25A33 SLC25A38 SLC25A40 SLC25A44 SLC25A45 SLC25A46 SLC25A5 SLC25A5-AS1 SLC25A53 SLC25A6 SLC26A11 SLC26A2 SLC26A6
SLC27A3 SLC27A4 SLC29A2 SLC30A5 SLC30A6 SLC30A7 SLC30A9 SLC31A1 SLC33A1 SLC33A2 SLC35A2 SLC35A3 SLC35A4 SLC35A5 SLC35B1 SLC35B2 SLC35B3 SLC35B4 SLC35E1 SLC35E3 SLC35F5 SLC35F6 SLC35G1 SLC35H1 SLC36A1
SLC36A4 SLC37A3 SLC38A1 SLC38A10 SLC38A12 SLC38A2 SLC38A6 SLC38A9 SLC39A1 SLC39A13 SLC39A3 SLC39A6 SLC39A8 SLC39A9 SLC3A2 SLC43A1 SLC43A2 SLC44A1 SLC45A4 SLC49A4 SLC4A1AP SLC4A2 SLC50A1 SLC52A2 SLC5A6
SLC60A2 SLC61A1 SLC67A1-AS SLC67A2 SLC75A1 SLC7A11 SLC7A6 SLC7A8 SLC9A1 SLC9A8 SLC9B1 SLF1 SLFN5 SLIRP SLIRP-OT1 SLMO2-ATP5E SLPI SLTM SLU7 SLX4 SLX4IP SLX9 SMAD5 SMAD7 SMAGP
SMAP2 SMARCA1 SMARCA4 SMARCAD1 SMARCC1 SMARCC2 SMARCD1 SMARCD2 SMARCE1 SMC1A SMC2 SMC4 SMC5 SMC6 SMCO4 SMCR8 SMG5 SMG7 SMG7-AS1 SMG8 SMG9 SMIM10 SMIM12 SMIM13 SMIM14
SMIM15 SMIM19 SMIM20 SMIM26 SMIM7 SMIM8 SMS SMU1 SMUG1 SMYD2 SNAP23 SNAP29 SNAP47 SNAPC4 SNAPC5 SNAPIN SND1 SNF8 SNHG1 SNHG10 SNHG11 SNHG15 SNHG20 SNHG29 SNHG3
SNHG32 SNHG5 SNHG6 SNHG7 SNHG9 SNIP1 SNORA14A SNORA14B SNORA17A SNORA17B SNORA21 SNORA3A SNORA3B SNORA50C SNORA57 SNORA6 SNORA63 SNORA64 SNORA67 SNORA71D SNORA71E SNORA78 SNORA7A SNORA81 SNORA84
SNORA9 SNORD101 SNORD104 SNORD105 SNORD110 SNORD12 SNORD12B SNORD12C SNORD15A SNORD18A SNORD2 SNORD24 SNORD25 SNORD26 SNORD27 SNORD28 SNORD35B SNORD36B SNORD42B SNORD43 SNORD45A SNORD45C SNORD46 SNORD48 SNORD49A
SNORD49B SNORD50A SNORD50B SNORD54 SNORD55 SNORD58C SNORD59A SNORD59B SNORD60 SNORD68 SNORD74 SNORD75 SNORD76 SNORD97 SNRNP200 SNRNP27 SNRNP35 SNRNP40 SNRPA SNRPA1 SNRPB SNRPB2 SNRPC SNRPD1 SNRPD2
SNRPD3 SNRPE SNRPG SNTB2 SNU13 SNUPN SNW1 SNX1 SNX11 SNX14 SNX15 SNX16 SNX17 SNX19 SNX24 SNX27 SNX3 SNX30 SNX33 SNX5 SOCS1 SOCS2 SOCS4 SOCS5 SOCS7
SOD2 SON SORBS1 SOS2 SOWAHC SOX13 SP1 SP110 SP140L SP2 SP3 SP4 SPA17 SPACA5 SPAG16 SPAG5 SPAG5-AS1 SPAG7 SPAG9 SPATA17 SPATA2 SPATA24 SPATA2L SPATA33 SPATS2
SPCS1 SPCS3 SPEN SPEN-AS1 SPG11 SPG21 SPG7 SPHK2 SPICE1 SPIN1 SPIN3 SPINK4 SPIRE2 SPNS1 SPOPL SPOUT1 SPPL2A SPR SPRED1 SPRED2 SPRING1 SPRTN SPRY2 SPRYD3 SPSB2
SPSB3 SPTAN1 SPTBN2 SPTLC1 SPTLC2 SPTY2D1 SQOR SRA1 SRBD1 SRCAP SRD5A1 SREBF1 SREK1 SREK1IP1 SRF SRFBP1 SRP14 SRP19 SRP54 SRP9 SRPRA SRRM1 SRRM2 SRRT SRSF1
SRSF11 SRSF2 SRSF3 SRSF4 SRSF5 SRSF6 SRSF7 SRSF8 SRSF9 SSBP1 SSBP4 SSH1 SSH2 SSH3 SSNA1 SSR1 SSR2 SSR3 SSR4 SSRP1 SSU72 ST13 ST20 ST20-AS1 ST20-MTHFS
ST3GAL1 ST6GALNAC1 ST7L STAG1 STAG3L2 STAM STAM2 STAMBP STAMBPL1 STARD10 STARD3 STAT1 STAT2 STAT3 STAT6 STEEP1 STIL STING1 STIP1 STK11IP STK16 STK24 STK25 STK35 STK36
STK38L STK4 STKLD1 STMN3 STMP1 STN1 STOML1 STOML2 STPG1 STPG2 STRA13 STRADA STRAP STRIP1 STRN3 STT3A STUB1 STX10 STX12 STX16 STX16-NPEPL1 STX17 STX4 STX6 STX8
STXBP3 STXBP5 STYXL1 SUB1 SUCLG1 SUDS3 SUFU SUGCT SUGP1 SUGP2 SUGT1 SUMF1 SUN2 SUPT16H SUPT20H SUPT3H SUPT4H1 SUPT5H SUPT6H SUPT7L SUPV3L1 SURF1 SURF2 SURF4 SURF6
SUSD1 SUV39H1 SUV39H2 SWI5 SYAP1 SYF2 SYMPK SYNCRIP SYNGAP1 SYNGR4 SYNJ1 SYNJ2 SYNRG SYS1 SYS1-DBNDD2 SYT11 SYVN1 SZRD1 SZT2 TAB2 TAB3 TACO1 TADA1 TADA3 TAF1
TAF10 TAF11 TAF12 TAF13 TAF1A TAF1B TAF1C TAF1D TAF2 TAF3 TAF5 TAF5L TAF6L TAF7 TAF9 TAFA3 TAFAZZIN TAGLN TAGLN2 TANGO2 TANGO6 TAOK1 TARDBP TARS1 TARS2
TASOR TASOR2 TASP1 TATDN1 TATDN3 TAX1BP1 TAX1BP3 TBC1D10B TBC1D13 TBC1D14 TBC1D15 TBC1D16 TBC1D17 TBC1D19 TBC1D2 TBC1D22A TBC1D23 TBC1D25 TBC1D31 TBC1D5 TBCC TBCCD1 TBCE TBCK TBK1
TBL1X TBL3 TBP TBPL1 TBX18 TBX3 TCAF1 TCEA1 TCEANC TCEANC2 TCF12 TCF7 TCHP TCIM TCOF1 TCP1 TCP11L1 TCTA TCTN3 TDG TDP1 TDP2 TDRD3 TEC TECPR1
TECPR2 TEDC1 TEFM TEKTIP1 TEN1 TEN1-CDK3 TENT2 TENT5A TEP1 TEPSIN TERC TERF2 TERF2IP TES TESK1 TEX10 TEX14 TEX22 TFAM TFAP4 TFB1M TFB2M TFCP2 TFE3 TFG
TFIP11 TFPI TFPT TFRC TGDS TGFA TGFBR2 TGIF2 TGIF2-RAB5IF TGOLN2 TGS1 THADA THAP1 THAP10 THAP11 THAP12 THAP2 THAP4 THAP5 THAP6 THAP7 THAP7-AS1 THAP8 THAP9 THEM4
THEM6 THG1L THOC1 THOC2 THOC5 THRAP3 THSD1P1 THUMPD2 THUMPD3 TIAL1 TIGAR TIGD1 TIGD4 TIGD6 TIGD7 TIMCC TIMELESS TIMM10 TIMM10B TIMM13 TIMM17A TIMM17B TIMM21 TIMM29 TIMM8B
TIMM9 TIMMDC1 TIMP1 TINF2 TIPARP TIPARP-AS1 TIPIN TIPRL TJP2 TKFC TKT TLCD1 TLCD5 TLE4 TLN1 TLNRD1 TLR4 TLX3 TM2D1 TM2D2 TM4SF1 TM4SF19 TM4SF19-DYNLT2B TM7SF3 TM9SF1
TM9SF2 TM9SF3 TM9SF4 TMA16 TMA7 TMBIM4 TMBIM6 TMC5 TMC7 TMC8 TMCO1 TMCO4 TMED1 TMED10 TMED2 TMED5 TMED7 TMED7-TICAM2 TMED8 TMED9 TMEM101 TMEM102 TMEM105 TMEM106B TMEM106C
TMEM109 TMEM11 TMEM115 TMEM116 TMEM120A TMEM126A TMEM126B TMEM127 TMEM128 TMEM138 TMEM143 TMEM147 TMEM14A TMEM14B TMEM14C TMEM161B TMEM167A TMEM167B TMEM175 TMEM179B TMEM184C TMEM185B TMEM186 TMEM187 TMEM198
TMEM198B TMEM203 TMEM208 TMEM209 TMEM214 TMEM216 TMEM222 TMEM223 TMEM230 TMEM234 TMEM238 TMEM242 TMEM248 TMEM250 TMEM258 TMEM259 TMEM260 TMEM267 TMEM268 TMEM33 TMEM38A TMEM39A TMEM41A TMEM41B TMEM43
TMEM59 TMEM60 TMEM62 TMEM67 TMEM68 TMEM69 TMEM79 TMEM80 TMEM87A TMEM87B TMEM94 TMEM9B TMF1 TMLHE TMPO TMSB10 TMSB4X TMTC3 TMUB1 TMUB2 TMX1 TMX2 TMX2-CTNND1 TMX3 TNFAIP1
TNFAIP8 TNFRSF10A TNFRSF10A-DT TNFRSF10B TNFRSF12A TNFRSF1A TNFSF13 TNFSF15 TNFSF9 TNK1 TNKS TNKS2 TNPO2 TNPO3 TNRC6B TNS4 TOB1 TOB2 TOB2P1 TOE1 TOGARAM1 TOLLIP TOM1 TOM1L1 TOMM20
TOMM20L TOMM22 TOMM34 TOMM40 TOMM5 TOMM6 TOMM70 TOP1MT TOP3A TOP3B TOPBP1 TOPORS TOR1A TOR1AIP1 TOR1AIP2 TOR1B TOR2A TOR4A TOX4 TP53 TP53BP1 TP53BP2 TP53I3 TP53RK TPBG
TPD52L2 TPGS1 TPI1P2 TPK1 TPM4 TPMT TPP2 TPR TPRA1 TPRG1L TPRKB TPRN TPT1 TPX2 TRA2A TRA2B TRAF1 TRAF2 TRAF4 TRAF6 TRAF7 TRAFD1 TRAIP TRAM2 TRAP1
TRAPPC1 TRAPPC10 TRAPPC12 TRAPPC13 TRAPPC14 TRAPPC2 TRAPPC2B TRAPPC2L TRAPPC4 TRAPPC6A TRAPPC6B TRAPPC8 TRAPPC9 TRDMT1 TRERF1 TREX1 TRIB1 TRIB3 TRIM11 TRIM15 TRIM16 TRIM21 TRIM23 TRIM24 TRIM33
TRIM35 TRIM37 TRIM4 TRIM44 TRIM46 TRIM56 TRIM8 TRIO TRIP10 TRIP11 TRIP12 TRIP13 TRIP4 TRMO TRMT1 TRMT10A TRMT10B TRMT10C TRMT11 TRMT112 TRMT13 TRMT2A TRMT44 TRMT5 TRMT6
TRMT61A TRMU TRNAU1AP TRNT1 TRPC4AP TRPM7 TRPT1 TRRAP TRUB2 TSACC TSC1 TSC2 TSC22D4 TSEN15 TSEN34 TSEN54 TSFM TSG101 TSGA10 TSLIG1 TSLIG2 TSLIG3A TSLIG3B TSN TSNARE1
TSNAX TSNAX-DISC1 TSPAN31 TSPAN4 TSPAN6 TSR1 TSR2 TSR3 TSSC4 TSSK6 TSTD2 TTC1 TTC13 TTC14 TTC16 TTC17 TTC19 TTC21A TTC23 TTC23L TTC28-AS1 TTC31 TTC32 TTC4 TTC41P
TTC8 TTC9C TTF1 TTF2 TTI1 TTI2 TTK TTLL12 TTLL3 TTLL5 TTPAL TUBA1B TUBA1C TUBAL3 TUBB4B TUBG1 TUBGCP3 TUBGCP4 TUBGCP6 TUFM TUG1 TUSC1 TUSC2 TUSC3 TUT1
TUT7 TVP23B TWF1 TWNK TXLNA TXLNG TXN TXN2 TXNDC11 TXNDC12 TXNDC17 TXNDC9 TXNL4B TYK2 TYMP TYMS TYMSOS TYSND1 TYW1B TYW2 TYW5 U2AF1 U2AF1L4 U2AF2 U2SURP
UAP1 UBA1 UBA2 UBA52 UBA6 UBAC1 UBAC2 UBAC2-AS1 UBALD1 UBAP2 UBAP2L UBB UBC UBE2A UBE2B UBE2E3 UBE2F UBE2F-SCLY UBE2N UBE2Q1 UBE2T UBE2V1 UBE2V2 UBE2Z UBE3B
UBE3D UBE4A UBE4B UBFD1 UBIAD1 UBL5 UBL7 UBLCP1 UBN2 UBOX5 UBP1 UBQLN4 UBR1 UBR2 UBR4 UBR7 UBXN1 UBXN2B UBXN4 UBXN6 UBXN8 UCA1 UCHL3 UCHL5 UCK1
UCKL1 UCN2 UEVLD UFC1 UFD1 UFL1 UFM1 UGDH UGGT1 UGGT2 UHMK1 UHRF2 UIMC1 ULK3 ULK4 UNC13D UNC45A UNC50 UNG UNK UPF1 UPF2 UQCC1 UQCC3 UQCC5
UQCC6 UQCR11 UQCRFS1 UQCRH UQCRQ URB1 URB1-DT URB2 URGCP-MRPS24 URM1 UROS USB1 USE1 USF1 USO1 USP1 USP11 USP16 USP19 USP20 USP24 USP3 USP30 USP32 USP33
USP34 USP35 USP36 USP39 USP4 USP40 USP42 USP48 USP49 USP5 USP8 USP9X USPL1 UTP11 UTP14A UTP15 UTP18 UTP23 UTP25 UTP3 UTP6 UTS2B UVRAG UVSSA UXT
VAC14 VAMP1 VAMP3 VAMP4 VASP VAV2 VCF1 VCF2 VCL VCP VCPIP1 VCPKMT VDAC1 VDAC2 VGLL4 VHL VIPAS39 VIRMA VKORC1 VMA12 VMA21 VMA22 VMP1 VPS11 VPS13B
VPS13C VPS16 VPS18 VPS25 VPS26B VPS26C VPS29 VPS33A VPS33B VPS36 VPS37B VPS37C VPS39 VPS41 VPS45 VPS4B VPS50 VPS53 VPS72 VPS8 VPS9D1 VRK2 VRK3 VTA1 VTI1A
VTI1B VTRNA1-1 VTRNA1-2 VTRNA1-3 VWA5A VWA8 WAC WAPL WARS1 WARS2 WASF1 WASF2 WASH2P WASHC2A WASHC3 WASHC4 WASHC5 WASL WBP11 WBP1L WBP2 WDCP WDFY2 WDHD1 WDPCP
WDR1 WDR11 WDR12 WDR13 WDR24 WDR25 WDR26 WDR27 WDR3 WDR31 WDR35 WDR36 WDR37 WDR38 WDR4 WDR41 WDR43 WDR44 WDR45B WDR48 WDR53 WDR54 WDR55 WDR59 WDR5B
WDR62 WDR70 WDR73 WDR74 WDR75 WDR77 WDR81 WDR83OS WDR89 WDR90 WEE1 WFDC3 WHAMM WIPF2 WIPI2 WNK1 WRAP53 WRAP73 WRNIP1 WWC1 WWP2 WWTR1-AS1 XAB2 XBP1 XIAP
XKR7 XPC XPNPEP3 XPOT XRCC1 XRCC2 XRCC4 XRCC5 XRN2 XTBD1 YAE1 YAP1 YARS1 YARS2 YBEY YBX1 YBX3 YDJC YEATS4 YIF1A YIPF1 YIPF2 YIPF3 YIPF4 YIPF5
YIPF6 YJU2 YJU2B YKT6 YLPM1 YME1L1 YOD1 YPEL3 YRDC YTHDC1 YTHDF2 YTHDF3 YWHAB YWHAE YWHAZ YY1 YY1AP1 ZBED11 ZBED5 ZBED6 ZBED8L ZBTB1 ZBTB11 ZBTB17 ZBTB2
ZBTB21 ZBTB25 ZBTB26 ZBTB3 ZBTB34 ZBTB35 ZBTB37 ZBTB4 ZBTB40 ZBTB41 ZBTB43 ZBTB44 ZBTB48 ZBTB49 ZBTB5 ZBTB6 ZBTB7B ZC2HC1C ZC3H10 ZC3H11A ZC3H13 ZC3H15 ZC3H18 ZC3H3 ZC3H4
ZC3H6 ZC3H7A ZC3HAV1 ZC3HC1 ZCCHC17 ZCCHC3 ZCCHC4 ZCCHC7 ZCCHC8 ZCCHC9 ZCRB1 ZCWPW1 ZDHHC12 ZDHHC13 ZDHHC17 ZDHHC23 ZDHHC24 ZDHHC4 ZDHHC5 ZDHHC6 ZDHHC7 ZEB1 ZEB1-AS1 ZER1 ZFAND2A
ZFAND4 ZFAND5 ZFAND6 ZFAS1 ZFAT ZFC3H1 ZFHX3 ZFP14 ZFP28 ZFP30 ZFP36 ZFP36L1 ZFP37 ZFP64 ZFP91 ZFP91-CNTF ZFPL1 ZFX ZFYVE16 ZFYVE19 ZFYVE27 ZGPAT ZGRF1 ZKSCAN1 ZKSCAN2
ZKSCAN3 ZKSCAN4 ZKSCAN5 ZKSCAN8 ZMAT3 ZMPSTE24 ZMYM6 ZMYND12 ZNF101 ZNF107 ZNF112 ZNF12 ZNF121 ZNF133 ZNF134 ZNF136 ZNF138 ZNF143 ZNF148 ZNF155 ZNF160 ZNF165 ZNF169 ZNF174 ZNF18
ZNF180 ZNF181 ZNF182 ZNF184 ZNF195 ZNF197 ZNF2 ZNF200 ZNF202 ZNF205 ZNF207 ZNF213 ZNF215 ZNF219 ZNF221 ZNF223 ZNF224 ZNF225 ZNF226 ZNF227 ZNF229 ZNF23 ZNF230 ZNF233 ZNF234
ZNF235 ZNF239 ZNF24 ZNF25 ZNF251 ZNF254 ZNF256 ZNF263 ZNF266 ZNF274 ZNF276 ZNF277 ZNF280C ZNF281 ZNF283 ZNF284 ZNF286A ZNF3 ZNF302 ZNF304 ZNF317 ZNF319 ZNF322 ZNF324 ZNF324B
ZNF326 ZNF333 ZNF335 ZNF337 ZNF343 ZNF345 ZNF35 ZNF350 ZNF354A ZNF367 ZNF384 ZNF394 ZNF397 ZNF398 ZNF408 ZNF41 ZNF410 ZNF414 ZNF416 ZNF419 ZNF420 ZNF425 ZNF436 ZNF436-AS1 ZNF438
ZNF44 ZNF446 ZNF45 ZNF451 ZNF460 ZNF470 ZNF473 ZNF485 ZNF487 ZNF490 ZNF497 ZNF500 ZNF506 ZNF510 ZNF512 ZNF513 ZNF518A ZNF524 ZNF530 ZNF544 ZNF546 ZNF547 ZNF548 ZNF549 ZNF557
ZNF561 ZNF562 ZNF564 ZNF567 ZNF57 ZNF573 ZNF575 ZNF576 ZNF579 ZNF581 ZNF584 ZNF585A ZNF585B ZNF586 ZNF593 ZNF594 ZNF596 ZNF597 ZNF598 ZNF621 ZNF622 ZNF623 ZNF627 ZNF628 ZNF629
ZNF641 ZNF644 ZNF646 ZNF653 ZNF655 ZNF668 ZNF669 ZNF670 ZNF670-ZNF695 ZNF674 ZNF675 ZNF678 ZNF680 ZNF684 ZNF687 ZNF688 ZNF689 ZNF691 ZNF696 ZNF70 ZNF700 ZNF701 ZNF703 ZNF707 ZNF721
ZNF74 ZNF740 ZNF747 ZNF75A ZNF764 ZNF766 ZNF768 ZNF77 ZNF770 ZNF774 ZNF776 ZNF778 ZNF780A ZNF780B ZNF782 ZNF785 ZNF787 ZNF79 ZNF790 ZNF791 ZNF805 ZNF808 ZNF81 ZNF815P ZNF816
ZNF816-ZNF321P ZNF830 ZNF837 ZNF846 ZNF860 ZNF875 ZNFX1 ZNHIT1 ZNHIT2 ZNRD2 ZNRF2 ZPR1 ZRANB2 ZSCAN12 ZSCAN16 ZSCAN20 ZSCAN22 ZSCAN25 ZSCAN29 ZSCAN31 ZSCAN32 ZSCAN9 ZSWIM3 ZSWIM6 ZSWIM7
ZSWIM8 ZWILCH ZWINT ZYG11A ZYX ZZEF1 ZZZ3

Set: ELK4
ELK4, ETS-domain protein (SRF accessory protein 1). This gene is a member of the Ets family of transcription factors and of the ternary complex factor (TCF) subfamily. Proteins of the TCF subfamily form a ternary complex by binding to the the serum response factor and the serum reponse element in the promoter of the c-fos proto-oncogene. The protein encoded by this gene is phosphorylated by the kinases, MAPK1 and MAPK8. Several transcript variants have been described for this gene. [provided by RefSeq, Jul 2008] (NCBI Entrez Gene Database, 2005)
Link: http://www.ncbi.nlm.nih.gov/gene/2005
